Phenotype: asymmetric sternocostal joints
Species: Mus musculus
Database: Mouse Genome Informatics, Mammalian Phenotype annotations of single-gene genotypes
Description: loss of bilateral symmetry in rib attachments to the sternum
Identifier: MP:0008146
Synonyms: asymmetric rib-sternum attachment
Parent terms: is a asymmetric rib joints; is a abnormal sternocostal joint morphology

Genes whose perturbation gives this phenotype (32):
- Arid5b (AT-rich interaction domain 5B): Arid5b<Gt(ROSA)75Sor>/Arid5b<Gt(ROSA)75Sor> PMID:17143286
- Ash1l (ASH1 like histone lysine methyltransferase): Ash1l<Gt(AL0395)Wtsi>/Ash1l<Gt(AL0395)Wtsi> PMID:26333994
- Bmp7 (bone morphogenetic protein 7): Bmp7<tm1Kry>/Bmp7<tm1Kry> PMID:7590255
- Chuk (conserved helix-loop-helix ubiquitous kinase): Chuk<tm1Ver>/Chuk<tm1Ver> PMID:10346820
- Csrnp1 (cysteine-serine-rich nuclear protein 1): Csrnp1<Gt(ROSA)80Sor>/Csrnp1<Gt(ROSA)80Sor> PMID:17143286
- Dppa4 (developmental pluripotency associated 4): Dppa4<tm1.1Hjf>/Dppa4<tm1.1Hjf> PMID:19332562
- En1 (engrailed 1): En1<tm4(en)Alj>/En1<tm4(en)Alj> PMID:9778510
- Fstl1 (follistatin-like 1): Fstl1<tm1.2Mvdh>/Fstl1<tm1.2Mvdh> PMID:21826198; Fstl1<tm1.2Mvdh>/Fstl1<+> PMID:21826198; Fstl1<tm2.1(cre/ERT2)Mvdh>/Fstl1<tm2.1(cre/ERT2)Mvdh> PMID:21826198; 1 more
- Gpc3 (glypican 3): Gpc3<tm1Arge>/Y PMID:11846487
- Hoxa10 (homeobox A10): Hoxa10<tm1Ipc>/Hoxa10<tm1Ipc> PMID:7667266
- Hoxa5 (homeobox A5): Hoxa5<tm1Rob>/Hoxa5<tm1Rob> PMID:7901120
- Hoxc9 (homeobox C9): Hoxc9<tm1Hsu>/Hoxc9<tm1Hsu> PMID:7547473
- Hoxd3 (homeobox D3): Hoxd3<tm1Mrc>/Hoxd3<tm1Mrc> PMID:7910549
- Hoxd8 (homeobox D8): Hoxd8<tm1Jdes>/Hoxd8<tm1Jdes> PMID:11311170; Hoxd8<tm1Jdes>/Hoxd8<+> PMID:11311170
- Impa1 (inositol (myo)-1(or 4)-monophosphatase 1): Impa1<Rgsc01846>/Impa1<Rgsc01846> PMID:24554717
- Intu (inturned planar cell polarity protein): Intu<dtm>/Intu<dtm> PMID:25774014
- Map3k4 (mitogen-activated protein kinase kinase kinase 4): Map3k4<tm1Glj>/Map3k4<tm1Glj> PMID:16199873; Map3k4<tm1Glj>/Map3k4<+> PMID:16199873
- Mllt3 (myeloid/lymphoid or mixed-lineage leukemia; translocated to, 3): Mllt3<tm1.1Thr>/Mllt3<tm1.1Thr> PMID:12242306; Mllt3<tm1Thr>/Mllt3<tm1Thr> PMID:12242306
- Phc2 (polyhomeotic 2): Phc2<tm1Hko>/Phc2<tm1Hko> PMID:16024804
- Ptch1 (patched 1): Ptch1<dl>/Ptch1<dl> PMID:23897749
- Rpl38 (ribosomal protein L38): Rpl38<Rbt>/Rpl38<+> PMID:8995757
- Rps7 (ribosomal protein S7): Rps7<Zma>/Rps7<+> PMID:23382688
- Schip1 (schwannomin interacting protein 1): Schip1<Gt(ROSA)77Sor>/Schip1<Gt(ROSA)77Sor> PMID:17143286
- Sema3a (sema domain, immunoglobulin domain (Ig), short basic domain, secreted, (semaphorin) 3A): Sema3a<tm1Mcf>/Sema3a<tm1Mcf> PMID:8849723
- Sgpl1 (sphingosine phosphate lyase 1): Sgpl1<Gt(ROSA)78Sor>/Sgpl1<Gt(ROSA)78Sor> PMID:17143286
- Smarcad1 (SNF2 related chromatin remodeling ATPase with DExD box 1): Smarcad1<tm1Gos>/Smarcad1<tm1Gos> PMID:10415348; Smarcad1<tm1Gos>/Smarcad1<+> PMID:10415348
- Sox11 (SRY (sex determining region Y)-box 11): Sox11<tm1Weg>/Sox11<tm1Weg> PMID:15254231
- Ssbp3 (single-stranded DNA binding protein 3): Ssbp3<Tg(SOD1)1Hssk>/Ssbp3<Tg(SOD1)1Hssk> PMID:15857913
- Tiparp (TCDD-inducible poly(ADP-ribose) polymerase): Tiparp<Gt(ROSA)79Sor>/Tiparp<Gt(ROSA)79Sor> PMID:17143286
- Traf4 (TNF receptor associated factor 4): Traf4<tm1Mrio>/Traf4<tm1Mrio> PMID:11943846
- Zfand5 (zinc finger, AN1-type domain 5): Zfand5<Gt(ROSA)72Sor>/Zfand5<Gt(ROSA)72Sor> PMID:17143286
- Zfp950 (zinc finger protein 950): Zfp950<Gt(ROSA)76Sor>/Zfp950<Gt(ROSA)76Sor> PMID:17143286
